pyrimidine nucleobase transmembrane transport
Homo sapiens, Gene Ontology annotations

The process in which pyrimidine is transported across a membrane.

Identifier: GO:1904082
Parent terms: is a pyrimidine nucleobase transport; is a pyrimidine-containing compound transmembrane transport
Child terms with annotated genes: uracil transmembrane transport (3)
Aspect: biological process
Evidence codes: IDA direct assay

Genes annotated directly (2):
- SLC29A1 (solute carrier family 29 member 1 (Augustine blood group)): involved in, IDA PMID:21795683
- SLC29A3 (solute carrier family 29 member 3): involved in, IDA PMID:19164483

Further genes annotated to more specific terms (1):
- SLC29A2 (solute carrier family 29 member 2)
